SCARB1
Homo sapiens, Harmonizome dataset Pathway Commons Protein-Protein Interactions

scavenger receptor class B, member 1. The protein encoded by this gene is a plasma membrane receptor for high density lipoprotein cholesterol (HDL). The encoded protein mediates cholesterol transfer to and from HDL. In addition, this protein is a receptor for hepatitis C virus glycoprotein E2. Two transcript variants encoding different isoforms have been found for this gene.[provided by RefSeq, Mar 2011] (NCBI Entrez Gene Database, 949)

Link: http://www.ncbi.nlm.nih.gov/gene/949
Set type: interacting protein
Association: protein-protein associations from low-throughput or high-throughput protein-protein interaction data
Measurement: association by data aggregation

Genes (120):
- A2M (alpha-2-macroglobulin)
- ACP2 (acid phosphatase 2, lysosomal)
- ADGRE5 (adhesion G protein-coupled receptor E5)
- ADNP (activity dependent neuroprotector homeobox)
- ANXA2 (annexin A2)
- APMAP (adipocyte plasma membrane associated protein)
- APOA1 (apolipoprotein A1)
- APOA2 (apolipoprotein A2)
- APOE (apolipoprotein E)
- ASAH1 (N-acylsphingosine amidohydrolase 1)
- ATP1B3 (ATPase Na+/K+ transporting subunit beta 3)
- ATP6AP1 (ATPase H+ transporting accessory protein 1)
- BSG (basigin (Ok blood group))
- BTD (biotinidase)
- BTN2A1 (butyrophilin subfamily 2 member A1)
- CAND1 (cullin associated and neddylation dissociated 1)
- CD109 (CD109 molecule)
- CD276 (CD276 molecule)
- CD36 (CD36 molecule (CD36 blood group))
- CD44 (CD44 molecule (IN blood group))
- CIP2A (cellular inhibitor of PP2A)
- CLN5 (CLN5 lysosomal BMP synthase)
- CLPTM1 (CLPTM1 regulator of GABA type A receptor forward trafficking)
- CLU (clusterin)
- COL5A1 (collagen type V alpha 1 chain)
- COLGALT1 (collagen beta(1-O)galactosyltransferase 1)
- CRTAP (cartilage associated protein)
- CTSD (cathepsin D)
- CUL1 (cullin 1)
- DNASE2 (deoxyribonuclease 2, lysosomal)
- DPP7 (dipeptidyl peptidase 7)
- DSG1 (desmoglein 1)
- ECE1 (endothelin converting enzyme 1)
- EMC1 (ER membrane protein complex subunit 1)
- ERO1A (endoplasmic reticulum oxidoreductase 1 alpha)
- EYS (EGF-like photoreceptor maintenance factor)
- FBN1 (fibrillin 1)
- FBXO6 (F-box protein 6)
- FKBP10 (FKBP prolyl isomerase 10)
- FKBP9 (FKBP prolyl isomerase 9)
- FLT1 (fms related receptor tyrosine kinase 1)
- FOLR1 (folate receptor alpha)
- GAA (alpha glucosidase)
- GBA1 (glucosylceramidase beta 1)
- GLMP (glycosylated lysosomal membrane protein)
- GNS (glucosamine (N-acetyl)-6-sulfatase)
- GUSB (glucuronidase beta)
- HEXA (hexosaminidase subunit alpha)
- HSPA13 (heat shock protein family A (Hsp70) member 13)
- HYOU1 (hypoxia up-regulated 1)
- IGF2R (insulin like growth factor 2 receptor)
- ITGA3 (integrin subunit alpha 3)
- ITGA5 (integrin subunit alpha 5)
- ITGAV (integrin subunit alpha V)
- ITGB1 (integrin subunit beta 1)
- L1CAM (L1 cell adhesion molecule)
- LAMA5 (laminin subunit alpha 5)
- LAMC1 (laminin subunit gamma 1)
- LAMP1 (lysosome associated membrane protein 1)
- LAMP2 (lysosome associated membrane protein 2)
- LGALS3BP (galectin 3 binding protein)
- LNPEP (leucyl and cystinyl aminopeptidase)
- M6PR (mannose-6-phosphate receptor, cation dependent)
- MAN2B1 (mannosidase alpha class 2B member 1)
- MARCKS (myristoylated alanine rich protein kinase C substrate)
- MTCL2 (microtubule crosslinking factor 2)
- NCEH1 (neutral cholesterol ester hydrolase 1)
- NCSTN (nicastrin)
- NOMO1 (NODAL modulator 1)
- NPC1 (NPC intracellular cholesterol transporter 1)
- NUP210 (nucleoporin 210)
- P3H1 (prolyl 3-hydroxylase 1)
- P4HA1 (prolyl 4-hydroxylase subunit alpha 1)
- P4HTM (prolyl 4-hydroxylase, transmembrane)
- PCYOX1 (prenylcysteine oxidase 1)
- PDZK1 (PDZ domain containing 1)
- PEX5 (peroxisomal biogenesis factor 5)
- PIGR (polymeric immunoglobulin receptor)
- PIGS (phosphatidylinositol glycan anchor biosynthesis class S)
- PIGT (phosphatidylinositol glycan anchor biosynthesis class T)
- PLA2G15 (phospholipase A2 group XV)
- PLOD1 (procollagen-lysine,2-oxoglutarate 5-dioxygenase 1)
- PLOD2 (procollagen-lysine,2-oxoglutarate 5-dioxygenase 2)
- PLOD3 (procollagen-lysine,2-oxoglutarate 5-dioxygenase 3)
- PLXNB2 (plexin B2)
- PODXL2 (podocalyxin like 2)
- POFUT4 (protein O-fucosyltransferase 4)
- PPT1 (palmitoyl-protein thioesterase 1)
- PRMT2 (protein arginine methyltransferase 2)
- PSAP (prosaposin)
- ROBO4 (roundabout guidance receptor 4)
- S100A9 (S100 calcium binding protein A9)
- SCARB2 (scavenger receptor class B member 2)
- SEL1L (SEL1L adaptor subunit of SYVN1 ubiquitin ligase)
- SERPINA1 (serpin family A member 1)
- SERPINB12 (serpin family B member 12)
- SETD3 (SET domain containing 3, actin N3(tau)-histidine methyltransferase)
- SGSH (N-sulfoglucosamine sulfohydrolase)
- SIAE (sialic acid acetylesterase)
- SLC3A2 (solute carrier family 3 member 2)
- SSR1 (signal sequence receptor subunit 1)
- STOM (stomatin)
- STT3A (STT3 oligosaccharyltransferase complex catalytic subunit A)
- STT3B (STT3 oligosaccharyltransferase complex catalytic subunit B)
- SUMF1 (sulfatase modifying factor 1)
- SUN2 (Sad1 and UNC84 domain containing 2)
- TFRC (transferrin receptor)
- TMC4 (transmembrane channel like 4)
- TMCO4 (transmembrane and coiled-coil domains 4)
- TMEM245 (transmembrane protein 245)
- TMX3 (thioredoxin related transmembrane protein 3)
- TPBG (trophoblast glycoprotein)
- TPP1 (tripeptidyl peptidase 1)
- TREML2 (triggering receptor expressed on myeloid cells like 2)
- TSPEAR (thrombospondin type laminin G domain and EAR repeats)
- TUBB (tubulin beta class I)
- TUBB4A (tubulin beta 4A class IVa)
- TXNDC15 (thioredoxin domain containing 15)
- UBC (ubiquitin C)
- VPS37C (VPS37C subunit of ESCRT-I)
